# corticotropin hormone secreting cell differentiation

Organism: Mus musculus
Source: Gene Ontology annotations
Aspect: biological process
Evidence codes: IDA direct assay

The process in which a relatively unspecialized cell acquires specialized structural and/or functional features of a corticotropic hormone secreting cell. An corticotropic hormone secreting cell is a basophil cell of the anterior pituitary that produces corticotropin.

Genes annotated directly (3):
- Bmp2 (bone morphogenetic protein 2): acts upstream of or within, IDA PMID:9463347
- Fgf2 (fibroblast growth factor 2): acts upstream of or within, IDA PMID:9463347
- Fgf8 (fibroblast growth factor 8): acts upstream of or within, IDA PMID:9463347

Identifier: GO:0060128
Synonyms: adrenocorticotrophic hormone secreting cell differentiation; adrenocorticotropic hormone secreting cell differentiation; corticotrope differentiation; corticotroph differentiation
Parent terms: is a cell differentiation; part of adenohypophysis development
